Organism: Homo sapiens
Source: Human Protein Atlas

Genes (37):
- BMP6 (bone morphogenetic protein 6)
- GDF10 (growth differentiation factor 10)
- BMP8A (bone morphogenetic protein 8a)
- LTF (lactotransferrin)
- SORT1 (sortilin 1)
- PDLIM7 (PDZ and LIM domain 7)
- TMEM119 (transmembrane protein 119)
- BMP4 (bone morphogenetic protein 4)
- CHRDL2 (chordin like 2)
- BMP8B (bone morphogenetic protein 8b)
- SUCO (SUN domain containing ossification factor)
- TRAF6 (TNF receptor associated factor 6)
- IGF2 (insulin like growth factor 2)
- FSTL3 (follistatin like 3)
- COL13A1 (collagen type XIII alpha 1 chain)
- SBNO2 (strawberry notch homolog 2)
- BMP5 (bone morphogenetic protein 5)
- IGSF10 (immunoglobulin superfamily member 10)
- MGP (matrix Gla protein)
- DDR2 (discoidin domain receptor tyrosine kinase 2)
- DLX5 (distal-less homeobox 5)
- PKDCC (protein kinase domain containing, cytoplasmic)
- BMP1 (bone morphogenetic protein 1)
- BMP3 (bone morphogenetic protein 3)
- LRRC17 (leucine rich repeat containing 17)
- BMP2 (bone morphogenetic protein 2)
- GPM6B (glycoprotein M6B)
- IFITM1 (interferon induced transmembrane protein 1)
- KAZALD1 (Kazal type serine peptidase inhibitor domain 1)
- TAPT1 (transmembrane anterior posterior transformation 1)
- CHRDL1 (chordin like 1)
- ECM1 (extracellular matrix protein 1)
- CLEC11A (C-type lectin domain containing 11A)
- NPR2 (natriuretic peptide receptor 2)
- NPPC (natriuretic peptide C)
- MSX2 (msh homeobox 2)
- BMP7 (bone morphogenetic protein 7)

Gene class: Osteogenesis
